Gene list: HIST1H1B
Species: Homo sapiens
Database: Enrichr library BioPlex 2017
Set type: proteins that physically interact with the named protein or belong to its complex
Resource: http://bioplex.hms.harvard.edu/

Genes (10):
SYT16, MAPK9, HAX1, GPBP1, B3GALNT1, HSPA8, DGUOK, NUFIP1, DDX19B, ZSCAN20
